Organism: Mus musculus
Source: TFLink, small-scale evidence

Targets (3):
- Cebpa (CCAAT/enhancer binding protein alpha): inferred by curator [TRRUST]; PMID 23525231, 29087512
- Pparg (peroxisome proliferator activated receptor gamma): inferred by curator [TRRUST]; PMID 23525231, 29087512
- Fabp4 (fatty acid binding protein 4, adipocyte): inferred by curator [TRRUST]; PMID 23525231, 29087512

Transcription factor: Thrap3 (thyroid hormone receptor associated protein 3)
